# molybdate ion transmembrane transporter activity

Organism: Pseudomonas aeruginosa PAO1
Source: Gene Ontology annotations
Aspect: molecular function
Evidence codes: IEA electronic annotation

Enables the transfer of molybdate (MoO4 2-) ions from one side of a membrane to the other. Molybdate is the bivalent anion derived from molybdic acid.

Genes annotated directly (2):
- modC (molybdenum ABC transporter ATP-binding protein ModC): enables, IEA
- modB (molybdenum ABC transporter permease ModB): enables, IEA

Identifier: GO:0015098
Synonyms: molybdate transporter activity
Parent terms: is a transmembrane transporter activity
Child terms with annotated genes: ABC-type molybdate transporter activity (1)
